Organism: Homo sapiens
Source: Enrichr library Rummagene transcription factors
Set type: gene sets mined from supplementary tables of open-access papers
Resource: https://rummagene.com/

Genes (65):
- MAF (MAF bZIP transcription factor)
- MST1 (macrophage stimulating 1)
- MST1L (macrophage stimulating 1 like (pseudogene))
- MYOD1 (myogenic differentiation 1)
- NKX2-1 (NK2 homeobox 1)
- NRG1 (neuregulin 1)
- NSD3 (nuclear receptor binding SET domain protein 3)
- PAK1 (p21 (RAC1) activated kinase 1)
- PDGFRA (platelet derived growth factor receptor alpha)
- PIK3CD (phosphatidylinositol-4,5-bisphosphate 3-kinase catalytic subunit delta)
- POLD1 (DNA polymerase delta 1, catalytic subunit)
- PRKAR1A (protein kinase cAMP-dependent type I regulatory subunit alpha)
- RAB35 (RAB35, member RAS oncogene family)
- REL (REL proto-oncogene, NF-kB subunit)
- RPS6KB2 (ribosomal protein S6 kinase B2)
- RSPO2 (R-spondin 2)
- RUNX1T1 (RUNX1 partner transcriptional co-repressor 1)
- SDC4 (syndecan 4)
- SDHA (succinate dehydrogenase complex flavoprotein subunit A)
- SDHAF2 (succinate dehydrogenase complex assembly factor 2)
- SDHB (succinate dehydrogenase complex iron sulfur subunit B)
- SDHC (succinate dehydrogenase complex subunit C)
- SDHD (succinate dehydrogenase complex subunit D)
- SETD2 (SET domain containing 2, histone lysine methyltransferase)
- SF3B1 (splicing factor 3b subunit 1)
- SGK1 (serum/glucocorticoid regulated kinase 1)
- SH2B3 (SH2B adaptor protein 3)
- SH2D1A (SH2 domain containing 1A)
- SHQ1 (SHQ1, H/ACA ribonucleoprotein assembly factor)
- SLIT2 (slit guidance ligand 2)
- SMAD2 (SMAD family member 2)
- SMAD3 (SMAD family member 3)
- SMAD4 (SMAD family member 4)
- SMARCA4 (SWI/SNF related BAF chromatin remodeling complex subunit ATPase 4)
- SMARCB1 (SWI/SNF related BAF chromatin remodeling complex subunit B1)
- SMARCD1 (SWI/SNF related BAF chromatin remodeling complex subunit D1)
- SMO (smoothened, frizzled class receptor)
- SNCAIP (synuclein alpha interacting protein)
- SOCS1 (suppressor of cytokine signaling 1)
- SOX10 (SRY-box transcription factor 10)
- SOX17 (SRY-box transcription factor 17)
- SOX2 (SRY-box transcription factor 2)
- SOX9 (SRY-box transcription factor 9)
- SPEN (spen family transcriptional repressor)
- SPOP (speckle type BTB/POZ protein)
- SPTA1 (spectrin alpha, erythrocytic 1)
- SRC (SRC proto-oncogene, non-receptor tyrosine kinase)
- SRSF2 (serine and arginine rich splicing factor 2)
- STAG2 (STAG2 cohesin complex component)
- STAT3 (signal transducer and activator of transcription 3)
- STAT4 (signal transducer and activator of transcription 4)
- STAT5A (signal transducer and activator of transcription 5A)
- STAT5B (signal transducer and activator of transcription 5B)
- STK11 (serine/threonine kinase 11)
- STK40 (serine/threonine kinase 40)
- SUFU (SUFU negative regulator of hedgehog signaling)
- SYK (spleen associated tyrosine kinase)
- TAF1 (TATA-box binding protein associated factor 1)
- TAF1L (TATA-box binding protein associated factor 1 like)
- TBX3 (T-box transcription factor 3)
- TCF3 (transcription factor 3)
- TCF7L2 (transcription factor 7 like 2)
- TENT5C (terminal nucleotidyltransferase 5C)
- TERT (telomerase reverse transcriptase)
- TET1 (tet methylcytosine dioxygenase 1)

Gene set: PMC10236705-12967 2023 4076 MOESM1 ESM.docx-0-RUNX1 RUNX1
Study: PMC10236705
